Organism: Nakaseomyces glabratus CBS 138
Source: Gene Ontology annotations
Aspect: molecular function
Evidence codes: IEA electronic annotation

Genes annotated directly (3):
- CAGL0K06457g: enables, IEA
- CAGL0C00517g: enables, IEA
- HMT1: enables, IEA

GO term: protein-arginine N-methyltransferase activity
Catalysis of the reaction: S-adenosyl-L-methionine + (protein)-arginine = S-adenosyl-L-homocysteine + (protein)-N-methyl-arginine.
Identifier: GO:0016274
Synonyms: PRMT activity
Parent terms: is a protein methyltransferase activity; is a arginine N-methyltransferase activity
